GO Molecular Function Annotations 2025
Organism: Homo sapiens
Source: Harmonizome
curated annotations of genes with molecular functions

## glycolipid transfer activity
Genes: CLN3, GLTP, PLEKHA8, PLTP

## NADH pyrophosphatase activity
Catalysis of the reaction: NADH + H2O = AMP + NMNH + 2 H+. (Gene Ontology, GO_0035529)
Genes: NUDT12, NUDT13, NUDT17, NUDT6

## intramolecular hydroxytransferase activity
Genes: ALOXE3

## cupric ion binding
Interacting selectively and non-covalently with cupric ion, copper(2+). (Gene Ontology, GO_1903135)
Genes: ATP13A2, MUC2, PARK7, SUMF1

## neurotrophin TRKC receptor binding
Genes: EFNA5

## alanine:sodium symporter activity
Genes: SLC38A1, SLC38A2, SLC38A4, SLC38A7

## phosphomevalonate kinase activity
Catalysis of the reaction: (R)-5-phosphomevalonate + ATP = (R)-5-diphosphomevalonate + ADP + H(+). (Gene Ontology, GO_0004631)
Genes: PMVK

## alpha-1,3-galactosyltransferase activity
Catalysis of the transfer of a galactose residue from a donor molecule, such as GDP-galactose or UDP-galactose, to an oligosaccharide, forming an alpha-(1->3) linkage. (Gene Ontology, GO_0001962)
Genes: A3GALT2

## progesterone 21-hydroxylase activity
Genes: CYP21A2

## procollagen-proline 4-dioxygenase activity
Catalysis of the reaction: procollagen L-proline + 2-oxoglutarate + O2 = procollagen trans-4-hydroxy-L-proline + succinate + CO2. (Gene Ontology, GO_0004656)
Genes: P4HA1, P4HA2, P4HA3, P4HB, P4HTM

## steroid 11-beta-monooxygenase activity
Catalysis of the reaction: a steroid + reduced adrenal ferredoxin + O2 = an 11-beta-hydroxysteroid + oxidized adrenal ferredoxin + H2O. (Gene Ontology, GO_0004507)
Genes: CYP11B1, CYP11B2

## N-box binding
Interacting selectively and non-covalently with an N-box, a DNA motif with the consensus sequence CACNAG that is found in the promoters of genes expressed preferentially at synapses. (Gene Ontology, GO_0071820)
Genes: LOC102724023

## nuclease inhibitor activity
Genes: C1QBP, DFFA, DYNLL1, RNASEH1

## bis(5'-nucleosyl)-tetraphosphatase activity
Catalysis of the hydrolysis of P(1),P(4)-bis(5'-nucleosyl)tetraphosphate into two nucleotides. (Gene Ontology, GO_0008796)
Genes: ENPP3, GARS1, NUDT2

## stearoyl-CoA 9-desaturase activity
Catalysis of the reaction: stearoyl-CoA + 2 ferrocytochrome b5 + O2 + 2 H+ = oleoyl-CoA + 2 ferricytochrome b5 + H2O. (Gene Ontology, GO_0004768)
Genes: SCD, SCD5

## ethanolamine kinase activity
Catalysis of the reaction: ATP + ethanolamine = ADP + 2 H(+) + phosphoethanolamine. (Gene Ontology, GO_0004305)
Genes: CHKA, CHKB, ETNK1, ETNK2

## 2-acylglycerophosphocholine O-acyltransferase activity
Genes: LPGAT1

## purine-nucleoside phosphorylase activity
Catalysis of the reaction: purine nucleoside + phosphate = purine + alpha-D-ribose 1-phosphate. (Gene Ontology, GO_0004731)
Genes: LACC1, MTAP, PPY

## glycerone-phosphate O-acyltransferase activity
Catalysis of the reaction: acyl-CoA + glycerone phosphate = 1-acylglycerone 3-phosphate + CoA. (Gene Ontology, GO_0016287)
Genes: GNPAT

## calcitriol binding
Interacting selectively and non-covalently with calcitriol. Calcitriol (1,25-dihydroxycholecalciferol) is the hormonally active form of vitamin D3. (Gene Ontology, GO_1902098)
Genes: VDR

## NEDD8 conjugating enzyme activity
Genes: UBE2F

## NAD-dependent protein depalmitoylase activity
Genes: SIRT2, SIRT6

## hydroxyacid-oxoacid transhydrogenase activity
Catalysis of the reaction: (S)-3-hydroxybutanoate + 2-oxoglutarate = acetoacetate + (R)-2-hydroxyglutarate. (Gene Ontology, GO_0047988)
Genes: ADHFE1

## UTP:glucose-1-phosphate uridylyltransferase activity
Catalysis of the reaction: alpha-D-glucose 1-phosphate + UTP = diphosphate + UDP-D-glucose. (Gene Ontology, GO_0003983)
Genes: UGP2

## N-acylneuraminate cytidylyltransferase activity
Catalysis of the reaction: CTP + N-acylneuraminate = diphosphate + CMP-N-acylneuraminate. (Gene Ontology, GO_0008781)
Genes: CMAS

## heparan sulfate 2-sulfotransferase activity
Genes: HS2ST1

## bradykinin receptor activity
Combining with bradykinin to initiate a change in cell activity. (Gene Ontology, GO_0004947)
Genes: BDKRB1, BDKRB2

## calcium-induced calcium release activity
Release of calcium ions from an intracellular vesicle on induction by increased calcium concentration. (Gene Ontology, GO_0048763)
Genes: BNIP1, PRKD2, RYR1, RYR2, RYR3

## hyaluronan synthase activity
Catalysis of the reaction: UDP-D-glucuronate + UDP-N-acetyl-D-glucosamine = [beta-N-acetyl-D-glucosaminyl-(1->4)-beta-D-glucuronosyl-(1->3)](n) + 2n UDP. (Gene Ontology, GO_0050501)
Genes: DDX18, HAS2, HAS3

## 5-aminolevulinate synthase activity
Catalysis of the reaction: glycine + H(+) + succinyl-CoA = 5-aminolevulinate + CO(2) + CoA. (Gene Ontology, GO_0003870)
Genes: ALAS1, ALAS2

